# ATbp ((A+T)-stretch binding protein)

Organism: Drosophila melanogaster
Source: TFLink, small- and large-scale evidence

Targets (9):
Adck1, CG10584, eIF2Bbeta, fray, Polr3E, RpS3A, sdk, Sin-RC, Ugalt
